GO term: succinate transmembrane transporter activity
Species: Canis lupus familiaris
Database: Gene Ontology annotations
Description: Enables the transfer of succinate, the dianion of ethane dicarboxylic acid, from one side of a membrane to the other.
Identifier: GO:0015141
Parent terms: is a C4-dicarboxylate transmembrane transporter activity
Aspect: molecular function
Evidence codes: IBA biological aspect of ancestor; IEA electronic annotation

Genes annotated directly (4):
- SLC13A2 (solute carrier family 13 member 2): enables, IBA; IEA
- SLC13A3 (solute carrier family 13 member 3): enables, IEA
- SLC13A5 (solute carrier family 13 member 5): enables, IBA; IEA
- SLC25A10 (solute carrier family 25 member 10): enables, IBA
